# guanosine-5'-triphosphate,3'-diphosphate diphosphatase activity

Organism: Mus musculus
Source: Gene Ontology annotations
Aspect: molecular function
Evidence codes: IEA electronic annotation; ISO sequence orthology

Catalysis of the reaction: guanosine 5'-triphosphate,3'-diphosphate + H2O = guanosine 5'-diphosphate,3'-diphosphate + phosphate.

Genes annotated directly (1):
- Entpd6 (ectonucleoside triphosphate diphosphohydrolase 6): enables, ISO; IEA

Identifier: GO:0008894
Synonyms: guanosine-5'-triphosphate,3'-diphosphate pyrophosphatase activity
Parent terms: is a pyrophosphatase activity
